Set: POLR2A HGPS cell hg19
Species: Homo sapiens
Database: Enrichr library ENCODE TF ChIP-seq 2015
Set type: target genes near binding peaks of a transcription factor in ChIP experiments
Resource: http://genome.ucsc.edu/ENCODE/downloads.html

Genes (2000):
AAGAB AAR2 ABCA3 ABCA6 ABCB7 ABCC1 ABCC3 ABCC5 ABHD11 ABHD13 ABLIM3 ABT1 ABTB2 ACAA2 ACAD9 ACAP3 ACAT2 ACBD3 ACER2 ACER3 ACO1 ACOT9 ACOX3 ACSS3 ADA
ADAMTS12 ADAMTS17 ADAMTS2 ADAMTS7 ADAMTSL5 ADAT2 ADCY4 ADD3 ADGRF3 ADHFE1 ADIPOR2 ADPRM AFG2B AGAP1 AGMO AGPAT1 AGPAT4 AK9 AKAP8L AKT2 ALAD ALDH1A3 ALDH1B1 ALG14 ALS2
AMACR AMDHD2 AMFR AMIGO1 AMOT AMZ2 ANAPC1 ANKMY1 ANKRD13C ANKRD31 ANKRD9 ANKS1B ANKS6 ANP32E ANPEP ANXA11 AP1AR AP1G1 AP1M2 AP1S3 AP3B1 AP3D1 AP3M1 AP5M1 APBB3
APIP APMAP APOOL APPL1 APTX AREL1 ARF1 ARFGEF2 ARHGAP22 ARHGAP27 ARHGEF1 ARHGEF17 ARHGEF18 ARHGEF39 ARHGEF40 ARIH2 ARL14EP ARL16 ARL2BP ARL5A ARL8A ARMC1 ARMC7 ARMCX1 ARMCX4
ARMCX6 ARPC1A ARSG ARSK ASAP3 ASB13 ASB6 ASB7 ASCC3 ASIC1 ASPH ASXL2 ATF7IP2 ATG12 ATG14 ATOX1 ATP13A2 ATP2C2 ATP5F1E ATP5IF1 ATP5MG ATP5MK ATP5PD ATP6V0A1 ATP6V1C1
ATP6V1F ATP6V1H ATP9B ATPAF1 ATR ATRN ATRX AVL9 AXIN2 AZIN2 B3GALT2 B3GNT2 BABAM2 BAG4 BAK1 BASP1 BBLN BCAM BCAT2 BCL2L2 BCL2L2-PABPN1 BCL7A BCL9 BCLAF1 BEX2
BEX4 BFAR BGLAP BICD1 BIVM BLMH BLTP3A BMPER BMPR1B BPGM BRAF BRCA1 BRD3 BRD9 BRICD5 BRMS1 BSDC1 BSPRY BTG2 BTN2A1 C12orf60 C16orf46 C16orf95 C17orf58 C1D
C1orf198 C1orf52 C1QL1 C1QTNF6 C22orf23 C3orf62 C3orf70 C4orf46 C5orf34 C5orf63 C7orf25 C8orf33 C9orf78 CA12 CAB39 CACNA1A CADM4 CALB1 CALR3 CALU CAMK1 CAMTA2 CANT1 CAPN2 CAPN7
CARS1 CASP4 CBFB CBX2 CBX7 CBY1 CC2D2A CCBE1 CCDC121 CCDC127 CCDC13 CCDC136 CCDC138 CCDC174 CCDC184 CCDC28A CCDC32 CCDC62 CCDC69 CCDC8 CCDC9 CCDC93 CCNJL CCS CCT3
CCT4 CCT6A CCT8 CD274 CD276 CD59 CD99P1 CDADC1 CDC14A CDC26 CDC27 CDC37 CDC42BPB CDCA7 CDH13 CDK1 CDK16 CDK2 CDK20 CDK5RAP2 CDK9 CDKN1A CDKN3 CDPF1 CDT1
CEBPA CEBPG CENPB CENPC CENPL CENPW CEP162 CEP41 CERS5 CERS6 CES2 CFAP20DC CFAP251 CFAP299 CFAP418 CFAP53 CFAP92 CGAS CGN CGRRF1 CH25H CHAC2 CHAF1A CHAF1B CHAMP1
CHCHD1 CHCHD10 CHD2 CHD9 CHDH CHKB CHKB-CPT1B CHMP1B CHMP2B CHMP4C CHMP6 CHRNA5 CHST11 CHST15 CIAO2A CIAPIN1 CIB1 CIMAP3 CIP2A CISD3 CLBA1 CLCN5 CLEC11A CLK2 CLNS1A
CLPSL2 CLSTN2 CLTCL1 CMBL CMC4 CMYA5 CNIH2 CNN2 CNNM4 CNOT6 COA3 COASY COBL COG5 COMMD1 COMMD4 COPS4 COPS6 COQ5 COQ9 COX18 COX20 COX7A2 COX7B CPAP
CPED1 CPLANE1 CPLANE2 CPSF6 CRISPLD2 CRKL CRTC3 CRY1 CSNK1G3 CSTB CSTPP1 CTNNA1 CTNNAL1 CTNNBL1 CTNS CTSF CTTN CTU1 CUL9 CUTC CUX1 CWC15 CWC22 CXCR4 CYB561D2
CYCS CYLD CYP2U1 CYP46A1 CZIB DAAM2 DAP DBNDD2 DBNL DCAF15 DCAF16 DCDC2B DCK DCLRE1C DCP2 DCUN1D5 DDHD1 DDHD2 DDI2 DDIT4L DDR2 DDTL DDX19A DDX23 DDX27
DDX46 DDX52 DDX59 DDX60L DECR1 DECR2 DENND4A DENND5A DEPDC1 DFFA DGCR2 DGCR6 DGCR6L DGKA DGKD DGKE DHCR7 DHRS1 DIAPH1 DIP2C DISC1 DISP1 DISP3 DLG5 DLGAP5
DLST DLX3 DMC1 DMGDH DNA2 DNAJB6 DNAJB9 DNAJC13 DNAJC30 DNALI1 DOT1L DPH3 DPH5 DPH7 DPP7 DPY19L2 DPY19L2P4 DPYSL3 DPYSL4 DRG1 DRP2 DTNB DTYMK DUS4L DUSP18
DUSP23 DVL3 DXO E2F4 EAF1 EBLN2 ECD ECE2 ECHS1 EDF1 EEF1AKMT2 EEF1D EFCAB11 EFCAB12 EFR3A EGFR EHHADH EIF2AK3 EIF2AK4 EIF2B2 EIF3CL EIF3D EIF3L EIF3M EIF4EBP3
EIF6 EIPR1 ELAPOR2 ELK3 ELOC ELP4 EMC2 EML5 EN1 ENDOD1 ENOSF1 ENTPD4 ENTPD6 EOLA1 EOLA2 EPB41 EPB41L5 EPG5 EPHA4 EPHX2 EPN2 EPS15L1 ERBB3 ERCC1 ERLIN1
ERMAP ERMN ERVMER34-1 ESPN ESYT2 ESYT3 ETFRF1 ETV3 EVC EVI5L EVPLL EXO5 EXOC5 EXOSC3 EXTL1 EYA3 EZH2 F2RL1 FAAH FAAP20 FAHD2A FAM110A FAM111B FAM120A FAM120B
FAM131A FAM149B1 FAM168B FAM171A1 FAM180A FAM199X FAM218A FAM220A FAM222B FAM234A FAM32A FAM3A FAM47E-STBD1 FAM50A FAM66B FAM76A FAM86B1 FAM86B2 FAM86HP FANCE FARP1 FASN FASTKD4 FBF1 FBLN7
FBXL16 FBXL2 FBXO43 FBXO45 FBXO46 FBXW11 FBXW2 FBXW7 FBXW9 FCSK FEN1 FER1L5 FEZ1 FGF18 FGF22 FGF9 FGFR3 FIG4 FKBPL FKTN FLJ36777 FLRT3 FLT3 FLVCR1 FLYWCH1
FNTA FOXC2 FOXL2 FOXRED2 FOXS1 FREM2 FRG1BP FRMD5 FSAF1 FSBP FSTL5 FTSJ1 FUBP1 FUNDC1 FURIN FYRD1 G2E3 GAB2 GABRE GAK GALE GALNT11 GALNT15 GALNT18 GALNT4
GAN GAS2L3 GATB GATC GBF1 GBGT1 GCAT GCC1 GEMIN4 GFPT1 GFRA1 GGA2 GGCX GGH GGT7 GIN1 GINM1 GINS1 GLE1 GLIS3 GLMP GLOD4 GLTP GLUD1 GMCL2
GMDS GMEB1 GMPR GMPS GNAI2 GNAS-AS1 GNMT GNPDA1 GNPDA2 GNPTAB GNPTG GNS GOLM2 GOLPH3L GOLT1A GON4L GPAM GPAT4 GPATCH4 GPKOW GPN3 GPR20 GPRASP3 GPRIN1 GPS2
GPX8 GREB1L GRIPAP1 GRK2 GRPEL2 GSAP GSTT2B GTF2A2 GTF2F2 GTF2H5 GTPBP10 GTSE1-DT GUSBP5 H1-1 H2BC13 H2BC14 H2BP1 HABP4 HAP1 HAPSTR1 HARS2 HAS3 HAUS3 HAUS8 HBS1L
HCG25 HCN3 HDAC1 HDAC11 HDAC3 HEATR5B HEG1 HELQ HELZ HEXA-AS1 HGH1 HGS HILPDA HMGN4 HNRNPA3 HNRNPH2 HNRNPH3 HOMER2 HOTAIR HOXA4 HOXB7 HOXC13 HRH1 HROB HSBP1L1
HSD17B10 HSD17B11 HSD17B7 HSF2 HSF2BP HSPA9 HTRA1 HTRA3 HTT ICA1L ICE2 ICMT ICOSLG IFFO1 IFI6 IFNGR2 IFRD2 IFT54 IFT56 IFT70B IGHMBP2 IGSF9B IL17RD ILDR1 ILF2
ILKAP IMPDH1 INF2 INIP INO80B INO80B-WBP1 INPP4A INPP4B INPP5K INTS5 INTS8 INTS9 IP6K2 IQCB1 IRAK1BP1 IRAK3 IRF5 ISCU ISOC1 ITGA10 ITGA2 ITGA6 ITGAV ITGB3 ITPKB
ITPRIPL2 IWS1 JAG2 JMJD4 JPX JRKL JUP KANK2 KATNAL2 KATNB1 KCNE4 KCNH1 KCNJ2-AS1 KCNK15 KCNK5 KDM4C KDM5A KHSRP KIAA0319 KIAA0586 KIAA1191 KIAA1549 KIF11 KIF13B KIF14
KIF15 KIF16B KIF26B KIF5A KLF16 KLF8 KLHDC9 KLHL2 KLHL21 KLHL24 KLHL26 KLHL32 KNDC1 KNL1 KPNB1 KRABD4 KRAS KRCC1 KREMEN2 KRT40 KRT80 KRTAP2-4 KTN1 L3MBTL2 L3MBTL3
LACTB2 LAG3 LAMB2 LAMP1 LARS1 LCLAT1 LDOC1 LEKR1 LEMD3 LEO1 LETM2 LIMA1 LIMCH1 LIN7C LINC00526 LINC00921 LLPH LMNTD2 LMOD1 LOC100128822 LOC100129034 LOC100130015 LOC100130581 LOC100130992 LOC100131234
LOC100131347 LOC100132774 LOC100133091 LOC100144603 LOC100233209 LOC100272228 LOC100287015 LOC100288069 LOC100289361 LOC100302640 LOC100505549 LOC100505681 LOC100505783 LOC100505894 LOC100506233 LOC100506930 LOC100507053 LOC100507217 LOC100507246 LOC100507331 LOC100507501 LOC100616668 LOC100628307 LOC143666 LOC145783
LOC152225 LOC253039 LOC254128 LOC255130 LOC283050 LOC284751 LOC285540 LOC340037 LOC340544 LOC344595 LOC389247 LOC389705 LOC391322 LOC401052 LOC401588 LOC407835 LOC439994 LOC440288 LOC441242 LOC642852 LOC643988 LOC645166 LOC645212 LOC646851 LOC728024
LOC728407 LOC728613 LOC728730 LOC728752 LOC729234 LOC729506 LOC730101 LOC730102 LOC91450 LOC92249 LPAR1 LPCAT1 LPP LRAT LRP8 LRRC26 LRRC3 LRRC40 LRRC8C LRRFIP1 LSM10 LSM11 LSM14B LSMEM1 LTA4H
LTBP3 LUC7L3 LURAP1 LYAR LYN MAD1L1 MAGEH1 MALSU1 MALT1 MAML3 MAN1A1 MAN2B1 MAN2B2 MANBA MANSC1 MAP1S MAP2 MAP3K11 MAP3K12 MAP3K3 MAP3K5 MAP3K8 MAPK1 MAPK1IP1L MAPK8IP1
MAPKAP1 MAPRE3 MARCHF5 MARCHF7 MARS2 MAST3 MATCAP1 MATCAP2 MCCC2 MCM5 MCOLN1 MCPH1 MCUB MDH1 MED1 MED12 MED16 MED21 MED28 MED31 MED4 MED8 MEIS3 METAP1 METTL18
METTL5 MFAP2 MGRN1 MID1 MIEF1 MIMS1 MIOS MIPOL1 MIR100 MIR1238 MIR1304 MIR132 MIR1539 MIR181A2HG MIR18A MIR191 MIR1912 MIR199A2 MIR23AHG MIR29B1 MIR3120 MIR3180-5 MIR320A MIR330 MIR34B
MIR3615 MIR378D2 MIR4321 MIR4453HG MIR4505 MIR4707 MIR4722 MIR4761 MIR4783 MIR4800 MIR5047 MIR550A1 MIR583 MIR615 MIR646HG MIR658 MIRLET7F2 MIS18A MKLN1 MKNK2 MKRN2 MLL4 MLXIPL MMAB MNS1
MNX1 MOAP1 MOB3A MOCOS MOCS2 MOK MON2 MPHOSPH8 MRC2 MREG MRM1 MROH6 MRPL15 MRPL21 MRPL22 MRPL23 MRPL28 MRPL33 MRPL44 MRPL45P2 MRPL52 MRPS17 MRPS18A MRPS24 MRPS34
MRPS35 MRPS7 MRTO4 MTARC2 MTCP1 MTDH MTERF1 MTIF3 MTRF1L MTSS1 MUC1 MUL1 MYCL MYH10 MYL6B MYO10 MYO5B MYO9A MYORG NAA25 NAA35 NAA38 NAA40 NACAD NADSYN1
NAF1 NAGLU NAIF1 NAMPT NANP NANS NARS1 NAT14 NBAS NBEA NBEAL1 NBPF3 NCKIPSD NDFIP1 NDUFA7 NDUFAF1 NDUFAF7 NDUFB6 NDUFB8 NDUFB9 NECAP1 NECTIN2 NEFM NEIL3 NELFB
NELFCD NENF NES NEURL2 NFE2L1 NFE2L3 NFIC NFKBIZ NGDN NGFR NGRN NHERF1 NHLRC1 NIBAN3 NID1 NID2 NIPA2 NIT1 NKAPL NKAPP1 NLGN4Y NLRP1 NMD3 NOD1 NOL10
NOL6 NOMO1 NOP2 NOP58 NOTCH3 NPC1 NPLOC4 NPM3 NPPC NPRL3 NPTXR NR1H2 NR2F2 NRGN NRN1L NSMF NSUN3 NSUN5 NSUN7 NT5DC1 NTHL1 NUAK1 NUDT11 NUDT17 NUDT9
NUFIP1 NUP153 NUP50 NUP85 NUSAP1 NUTF2 NXF1 OGT OLFM1 OPA1 OPLAH ORC2 ORC3 OSBP OSBPL11 OSBPL7 OSR1 OST4 OTUB2 P2RY6 P4HA3 PACRGL PAG1 PALS1 PAM16
PAMR1 PAN2 PAN3-AS1 PANK3 PAQR8 PARK7 PARL PARP1 PAX5 PBK PBRM1 PBX2 PCDH10 PCDH19 PCDHB13 PCDHB8 PCGF3 PCK2 PCMTD1 PCMTD2 PCNX3 PCSK1N PCSK5 PCYOX1 PDCD2L
PDE12 PDE4A PDE4B PDE7B PDGFB PDHA1 PDIA4 PDLIM4 PDPK1 PDXDC1 PECR PEDS1 PEDS1-UBE2V1 PELI1 PES1 PEX11G PEX12 PEX6 PFAS PFN2 PGAP3 PGBD1 PGGHG PGM2 PHB1
PHF12 PHF14 PHKG2 PHRF1 PI4K2A PI4KB PIAS1 PIAS2 PIGG PIGL PIGM PIGX PIH1D1 PIK3CA PIK3R4 PILRB PIP4K2A PIP4K2C PIP5K1C PITHD1 PITPNM1 PJA1 PKMYT1 PKN1 PKN3
PLA2G15 PLAAT3 PLCB3 PLCE1 PLD2 PLD6 PLEK2 PLEKHA7 PLEKHG1 PLEKHG3 PLEKHM2 PLEKHM3 PLEKHO1 PLOD1 PLXNA2 PLXNA3 PML PMM1 PMM2 PMP22 PMS2P3 PNPLA6 PODNL1 PODXL2 POFUT1
POGLUT2 POLA2 POLD1 POLR1C POLR1E POLR1H POLR2D POLR2F POLR2I POLR2K POLR3E POM121 POP1 POP5 POU3F1 PPFIBP1 PPHLN1 PPIB PPID PPIE PPL PPM1E PPM1J PPP1R13B PPP1R14C
PPP1R2C PPP1R37 PPP1R3C PPP2R1B PPP2R5C PPP3CA-DT PPP3CC PPP6C PPTC7 PRAF2 PRDM1 PRELID2 PRELID3B PRIM1 PRKAA2 PRKACA PRKAR2A PRKX PRKY PRMT5 PRMT7 PROM2 PRORSD1P PROSER2 PRPF19
PRPF38A PRPSAP1 PRPSAP2 PRR13 PRRX2 PSENEN PSMA3 PSMA6 PSMC3IP PSMC6 PSMD1 PSMD9 PSTPIP2 PTAR1 PTBP1 PTDSS2 PTGES PTGES2 PTGES3 PTGR2 PTPDC1 PTPN13 PTPN14 PTPN18 PTPN23
PTPN3 PTPN6 PTPRCAP PTPRF PTPRG PTPRJ PTPRU PTRH2 PTTG1 PUF60 PWP1 PXDNL PYGL QSER1 RAB12 RAB17 RAB18 RAB1A RAB21 RAB26 RAB2B RAB39B RAB3D RAB4A RAB6B
RAB8B RAB9B RABGAP1 RABGEF1 RABGGTA RABGGTB RABL2B RABL3 RAC2 RACGAP1 RAD18 RAD54L RAET1G RAI1 RANBP2 RANBP6 RAP1B RAPH1 RASA1 RASL10B RASSF2 RAVER2 RBM27 RBM34 RBM39
RCE1 RCN2 RDH5 RECQL RECQL4 REEP2 REPS2 RESF1 RETREG1 REV1 RFT1 RFTN1 RFX1 RFXAP RGCC RHBDD2 RHBDL2 RHOD RHOF RHOT1 RICTOR RIMS3 RIN3 RIPK2 RNASEH2A
RND1 RNF113A RNF115 RNF122 RNF139 RNF149 RNF151 RNF207 RNF223 RNF25 RNF34 RNF43 RNPC3 ROCK2 ROGDI RPAP1 RPF2 RPL14 RPL19 RPL23AP7 RPL28 RPL36AL RPP30 RPRD1B RPS13
RPS23 RPS6 RPS6KA1 RPS6KA4 RPS6KB1 RPS6KB2 RRP1 RRP36 RSL1D1 RTCA RTF2 RUFY3 RUNX1T1 RWDD3 RWDD4 S100A2 SAFB2 SAMM50 SAP18 SAP30 SAP30BP SAPCD2 SAR1A SBK1 SCAF4
SCAI SCAMP3 SCARB1 SCARNA20 SCD5 SCGN SCIN SCN9A SCO1 SDAD1 SDF4 SDHAF4 SDHAP1 SDHAP3 SDSL SEC11C SEC22A SEC31A SECISBP2 SELENOI SELENOK SELENOW SEMA3G SEMA4B SEMA4F
SEMA6A SEMA7A SENP2 SENP5 SEPTIN10 SERINC3 SERPINB5 SERPINB9 SERTAD4 SETDB1 SF3B5 SFT2D2 SFXN4 SGPP1 SGSH SGTA SH3BGRL2 SH3KBP1 SH3PXD2B SHARPIN SHISA4 SHISA5 SHMT1 SIAH1 SIDT2
SIKE1 SIRAL1 SIVA1 SIX1 SKA1 SKA3 SLC10A3 SLC15A4 SLC20A1 SLC22A17 SLC24A3 SLC25A1 SLC25A17 SLC25A19 SLC25A33 SLC26A11 SLC2A12 SLC2A6 SLC30A4 SLC30A6 SLC30A9 SLC35D2 SLC35E4 SLC35F2 SLC35G1
SLC37A2 SLC39A11 SLC39A3 SLC43A1 SLC47A1 SLC66A1 SLC66A1LP SLC7A6OS SLC8B1 SLC9A6 SLCO3A1 SLCO4A1 SLIRP SLMO2-ATP5E SLTM SLU7 SLX9 SMARCD3 SMG7-AS1 SMIM10L2B SMIM14 SMIM20 SMPD1 SMPD2 SMPD3
SMTN SNAI1 SNAPC3 SNHG1 SNHG10 SNHG12 SNHG15 SNHG5 SNORA17B SNORA3A SNORA9 SNORD12 SNORD12B SNORD17 SNORD31 SNORD35A SNORD45A SNORD83B SNRNP200 SNRNP48 SNRPF SNU13 SNX27 SNX32 SNX4
SOBP SOCS1 SOX18 SP140L SPAG16 SPAG17 SPAG5-AS1 SPATA13 SPATA6 SPATA7 SPDEF SPEF1 SPG21 SPHK2 SPIN3 SPIRE2 SPNS1 SPOCD1 SPOCK1 SPPL2A SPPL3 SPRED1 SPRED2 SPRING1 SPTSSA
SRF SRM SRP14 SRP19 SRPRA SRPX SRRT SRSF11 SRSF6 SRSF9 SS18 SS18L1 SS18L2 SSC5D ST3GAL2 ST3GAL4 ST3GAL5 ST6GALNAC5 ST7-OT4 STAG3L3 STAM STAP2 STARD3NL STARD8 STAT2
STC1 STEAP3 STEEP1 STK11IP STK24 STK36 STK39 STRADB STRAP STRBP STRN3 STX18 STX2 STX5 STXBP1 STYXL1 SUCLA2 SUCLG2 SUGT1P3 SULT1A3 SULT1A4 SULT2B1 SUMO1 SUMO1P3 SUN1
SUPT5H SURF2 SURF4 SUSD2 SUSD3 SUSD6 SYAP1 SYK SYNJ2 SYT10 TAB3 TAF11 TAF13 TAF15 TAF1B TAF5 TAF7 TAMALIN TARS2 TAS1R1 TATDN1 TATDN2 TATDN3 TBC1D1 TBC1D10B
TBC1D15 TBC1D2 TBC1D20 TBC1D7 TBC1D9B TBCE TCAF2 TCEAL9 TCIRG1 TCP11L2 TDP2 TEAD1 TEKTIP1 TELO2 TENT2 TENT5B TESK1 TET1 TEX2 TEX261 TFDP1 TFIP11 TFPI2 TGFA TGIF1
THAP10 THAP4 THAP5 THAP6 THNSL2 THOC2 THOC5 TICAM1 TIFA TIMM10B TIMM17A TIMM22 TIMM44 TIPE1 TIRAP TK1 TK2 TLCD3A TLR5 TM9SF1 TM9SF2 TMCO4 TMED4 TMED8 TMEM106A
TMEM107 TMEM115 TMEM121 TMEM126A TMEM131 TMEM135 TMEM140 TMEM144 TMEM147 TMEM150C TMEM161A TMEM167B TMEM177 TMEM181 TMEM183A TMEM183BP TMEM184C TMEM201 TMEM205 TMEM230 TMEM268 TMEM37 TMEM50B TMEM52 TMEM53
TMEM54 TMEM68 TMEM69 TMEM91 TMEM94 TMOD2 TMSB15B TMTC3 TMTC4 TNFRSF10A TNFRSF10A-DT TNFSF12 TNFSF12-TNFSF13 TNIK TNK2 TOB2P1 TOMM7 TOP1 TOP2A TOP3B TOR1B TP53INP2 TPRG1L TPST2 TPT1
TRAF1 TRAF3IP2-AS1 TRAPPC14 TRAPPC2L TRAPPC5 TRIAP1 TRIM21 TRIM25 TRIM44 TRIM59 TRIP13 TRIP4 TRIT1 TRMT13 TRMT61A TRPC1 TRPM7 TRPS1 TRPV4 TSC22D4 TSEN15 TSEN2 TSPAN14 TSPAN15 TSPYL5
TSR2 TTC28-AS1 TTC38 TTPA TTYH3 TVP23B TWIST2 TXNDC11 TYMP TYW3 U2AF1 U2AF1L4 UBA1 UBA3 UBA6 UBA7 UBAC2-AS1 UBE2F UBE2F-SCLY UBE2I UBE2N UBE3C UBE4A UBFD1 UBL5
UBOX5 UBTD1 UBXN6 UCHL3 UEVLD UGGT1 ULBP2 UNC119 UNC45A UNC5A UPF1 UPK2 USB1 USE1 USF2 USP10 USP48 UTP14A UTP20 UTP25 UTP3 UTP6 UVRAG VAC14 VAMP4
VCPKMT VDAC3 VEGFB VEZF1 VGF VMP1 VN1R4 VPS11 VPS13A VPS13B VPS37D VPS72 VSIG10 VSTM4 VTA1 VTRNA1-2 VWA8 WARS2 WASF3 WASHC4 WASL WDR20 WDR35 WDR48 WDR7
WDR70 WDR83 WDR91 WHRN WIPF2 WIPI2 WNK4 WNT7B XK XKR6 XKR8 XPNPEP1 XRCC2 XRCC5 XRCC6 XRN1 YBEY YEATS2 YIF1A YIPF5 YKT6 YPEL2 YWHAG YY1 ZBTB44
ZBTB48 ZBTB49 ZC3H11A ZC3H13 ZC3HC1 ZCCHC18 ZCCHC24 ZCCHC4 ZCRB1 ZDHHC1 ZDHHC16 ZDHHC18 ZDHHC4 ZFP2 ZFP28 ZFP3 ZFP37 ZFP41 ZFP62 ZFP82 ZFPL1 ZFYVE26 ZFYVE28 ZHX1-C8orf76 ZKSCAN4
ZMAT2 ZMAT3 ZNF106 ZNF112 ZNF136 ZNF14 ZNF142 ZNF17 ZNF212 ZNF213 ZNF214 ZNF221 ZNF222 ZNF224 ZNF227 ZNF23 ZNF230 ZNF233 ZNF25 ZNF264 ZNF275 ZNF292 ZNF296 ZNF321P ZNF346
ZNF347 ZNF35 ZNF350 ZNF37BP ZNF418 ZNF433 ZNF436-AS1 ZNF440 ZNF442 ZNF445 ZNF45 ZNF454 ZNF483 ZNF491 ZNF517 ZNF518B ZNF525 ZNF528 ZNF529 ZNF530 ZNF540 ZNF551 ZNF554 ZNF559-ZNF177 ZNF577
ZNF578 ZNF585B ZNF594 ZNF595 ZNF600 ZNF610 ZNF611 ZNF613 ZNF616 ZNF621 ZNF625 ZNF625-ZNF20 ZNF671 ZNF674 ZNF696 ZNF697 ZNF702P ZNF709 ZNF71 ZNF726 ZNF74 ZNF740 ZNF764 ZNF765 ZNF776
ZNF778 ZNF783 ZNF784 ZNF793 ZNF805 ZNF808 ZNF813 ZNF816 ZNF816-ZNF321P ZNF839 ZNF841 ZNF846 ZNF878 ZNG1C ZNG1E ZNHIT3 ZNHIT6 ZRSR2 ZSCAN12 ZSCAN2 ZSWIM2 ZSWIM3 ZSWIM4 ZSWIM7 ZWINT
